# decreased susceptibility to ischemic brain injury

Organism: Mus musculus (genes given as human orthologs)
Source: Harmonizome dataset MPO Gene-Phenotype Associations
Set type: phenotype
Association: gene-phenotype associations from phenotyping studies of knockout mice
Measurement: association by various assays depending on phenotype

less severe response, such as necrotic tissue size, to lack of adequate blood flow, due to trauma or disease, to support the normal functioning of all or part of the brain tissue, compared to controls (Mammalian Phenotype Ontology, MP_0006059)

Genes (36):
ADORA2A APOE AQP4 C3 CD40 CD40LG CST3 CX3CL1 DAPK1 EGR1 F11 F12 FOLH1 GPX3 HERPUD1 IL18 ITGAM MAPK8IP1 MMP9 NBEAL2 NOS1 NOS2 NOX4 OLFM1 PANX2
PLA2G4A PLAT PLD1 PPIF PTGS2 SNTA1 STIM2 TLR2 TLR4 UCP2 VWF

Link: http://www.informatics.jax.org/searches/Phat.cgi?id=MP:0006059
